# adenylosuccinase lyase deficiency

Organism: Mus musculus
Source: Alliance of Genome Resources disease annotations
Evidence codes: IEA electronic annotation

An amino acid metabolic disorder that is characterized by microcephaly, aggressive behavior, cerebellar hypoplasia and seizures, has material basis in autosomal recessive inheritance of mutation in the ADSL gene resulting in adenylosuccinate lyase deficiency.

Associated genes (1):
- Adsl (adenylosuccinate lyase): implicated via orthology, IEA based on ADSL (Hsa), adsl-1 (Cel)

Identifier: DOID:0050762
Synonyms: adenylosuccinase deficiency; adenylosuccinate lyase deficiency; ADSLD; ADSL deficiency; succinylpurinemic autism
Parent terms: is a autistic disorder; is a purine-pyrimidine metabolic disorder; is a amino acid metabolic disorder
